Organism: Schizosaccharomyces pombe
Source: Gene Ontology annotations
Aspect: biological process
Evidence codes: IMP mutant phenotype

Genes annotated directly (1):
- mmi1 (YTH family RNA-binding protein Mmi1): involved in, IMP PMID:30651569

GO term: regulation of termination of RNA polymerase II transcription, poly(A)-coupled
Any process that modulates the frequency, rate or extent of termination of RNA polymerase II transcription, poly(A)-coupled.
Identifier: GO:2000804
Parent terms: is a regulation of termination of RNA polymerase II transcription
Regulates: regulates termination of RNA polymerase II transcription, poly(A)-coupled
